# cholesterol 7-alpha-monooxygenase activity

Organism: Sus scrofa
Source: Gene Ontology annotations
Aspect: molecular function
Evidence codes: IBA biological aspect of ancestor; IEA electronic annotation; ISS sequence or structural similarity

Catalysis of the reaction: cholesterol + O2 + reduced [NADPH--hemoprotein reductase] = 7alpha-hydroxycholesterol + H+ + H2O + oxidized [NADPH--hemoprotein reductase].

Genes annotated directly (1):
- CYP7A1 (cytochrome P450 family 7 subfamily A member 1): enables, IEA; IBA; ISS

Identifier: GO:0008123
Synonyms: cholesterol 7-alpha-hydroxylase activity
Parent terms: is a steroid 7-alpha-hydroxylase activity; is a oxidoreductase activity, acting on paired donors, with incorporation or reduction of molecular oxygen, reduced flavin or flavoprotein as one donor, and incorporation of one atom of oxygen
